male-specific defense response to bacterium
Rattus norvegicus, Gene Ontology annotations

A set of reactions, specific to males, that are triggered in response to the presence of a bacterium that act to protect the cell or organism.

Identifier: GO:0050831
Synonyms: male-specific defence response to bacteria; male-specific defence response to bacterium; male-specific defense response to bacteria
Parent terms: is a defense response to bacterium
Aspect: biological process
Evidence codes: IDA direct assay

Genes annotated directly (1):
- Hmgb1 (high mobility group box 1): involved in, IDA PMID:16997939
